# Modulation by Symbiont of Entry Into Host (GO:0052372)

Organism: Homo sapiens
Source: Enrichr library GO Biological Process 2026
Set type: genes annotated to a Gene Ontology biological process
Resource: http://www.geneontology.org/

Genes (12):
- ACP2 (acid phosphatase 2, lysosomal)
- CAV1 (caveolin 1)
- FUCA2 (alpha-L-fucosidase 2)
- EXOC2 (exocyst complex component 2)
- HS3ST5 (heparan sulfate-glucosamine 3-sulfotransferase 5)
- NECTIN2 (nectin cell adhesion molecule 2)
- CXCL8 (C-X-C motif chemokine ligand 8)
- TRIM25 (tripartite motif containing 25)
- TRIM5 (tripartite motif containing 5)
- TRIM38 (tripartite motif containing 38)
- EXOC7 (exocyst complex component 7)
- TRIM62 (tripartite motif containing 62)
